Organism: Homo sapiens
Source: Harmonizome dataset TISSUES Text-mining Tissue Protein Expression Evidence Scores
Set type: tissue
Association: protein-tissue associations from automated text-mining of biomedical literature
Measurement: association by text-mining

Genes (848):
TAC1, TEF, KNG1, CFTR, MME, VIP, MMP12, CDAN1, ALB, TACR2, MYLK, CPVL, SFTPB, FBXO17, SARS1, EDN1, ELANE, NPS, MUC5B, TACR1, TRPC7, NOTCH1, PTGDS, CD79A, RARS1,
CALCA, MATN1, ADCY2, PHF13, CHRM2, COPA, IL1B, CLCA1, CALM2, CALM1, CALM3, ASNS, TNF, MUC4, DNAH8, SFTPC, EDNRA, KCNMA1, HRH1, CHRM3, GUCY2C, NPR1, PCLAF, CXCL8, FOXJ1,
BCHE, LYZ, CLCA4, FGF10, ADRB2, SCGB1A1, TRPV1, PROS2P, TTLL10, ASPSCR1, CAT, TGFB1, P2RY2, SOD2, GLRA4, PGLYRP1, F9, CLCA2, FGFR2, PDE4A, MPO, SPRY1, KRT14, CEP164, CSN3,
ICAM1, LGALS7, ACE, FGF1, SNORD52, ID4, NMT1, KRT13, LBR, NKX2-1, ACHE, JMJD6, PMPCA, FGF7, FN1, TTLL8, RILPL1, NPPA, EDN3, CD4, TSPO, IL6, HSF4, MYH11, AMY2A,
ECI1, TUBE1, VMAC, NPY, PSMC6, IDS, MUC7, HOXB5, MMP9, ITCH, SOCS7, SHH, INS, F2RL1, PLA2G1B, RPIA, MLX, MMP2, ARHGAP39, SFTPD, SPAG16, AQP5, IL5, FGF2, FGF18,
SRF, F2, MGP, RILPL2, TAF8, PPP6R2, NPY1R, DECR1, TLR4, MUC2, PXN, STAG2, SCNN1B, PER1, HRH2, LTF, TG, PTCH1, ODC1, POMC, MUC1, ID3, UQCC1, PGRMC1, FMOD,
IL10, GLB1, DEFB1, MYLK3, DNAH9, HTR3A, ANO1, DUOX1, CYLC1, GPR162, DNAH11, SPAG17, FMN1, PLA2G4A, CALD1, PGF, CRP, VCL, ALPG, EPX, ALPL, DYNC2H1, ALPP, MGAM, ARHGEF12,
PER2, CASP8, TAGLN, MAPK9, TLR2, KIR2DL4, EGFR, SLPI, IL13, MKKS, TBX4, ITGA2, EPYC, SEC14L3, DPH2, PTGS2, HOXA5, SUMF2, SPG7, JUN, NFKBIA, GRP, SEC24B, BMP4, KRT5,
STAT6, MMP8, AVP, CPPED1, HRAS, ELN, SNX19, KCNE3, ANO9, CEP120, CTSG, TTLL1, SPAG6, PI3, MMP7, SLC25A16, MED30, ANO6, CCL2, TGFB1I1, SEPTIN7P2, TPM1, IL1A, KRT18, NOS1,
ANO10, SRC, STX8, PRAC1, GPRC5A, MSN, MUC3A, PGLYRP2, KAT5, TF, NOS3, SERPINH1, TIMP1, ALOX5, CR1, CDH1, ADORA1, COMT, LAMC2, AOPEP, FARSA, PDGFB, IKBKB, SERPINA1, SAXO6,
LINS1, DEFB4A, MYL6, DYNLRB1, FOXF1, PPT2, GALNS, PIDD1, ATP12A, KCNQ1, ATP4A, RYR1, SFTPA2, SCNN1G, NPPC, ANO4, DYNC1H1, SRL, ITPK1, TBX1, TNFRSF1A, RNASE3, OR10K2, MSMB, FOS,
CSF2, LAP3, UBA52, PDLIM1, SLC12A1, SULT4A1, ARL14, ABCA3, GLRB, CYP20A1, AEBP2, PAF1, TBX5, GLRX, MYD88, HTR1A, EPB41L4A, FBXL15, MYG1, ATMIN, BDKRB2, AKT1, ACOT7, EDA, MNS1,
PLEK2, VPS45, WDFY2, TOP3A, ACAN, PCNA, TACR3, NR1I2, GCNT3, RET, CXCL10, SPRR1B, HSFX1, HSFX2, WAS, TEKT2, MMP1, TBXA2R, TRAF4, MAPK3, LMNA, DNAH12, DNAH14, GNPDA1, TRPA1,
TIMP2, AUH, DCN, SMUG1, GRIK4, HMOX1, KIF27, CXCR4, C5AR1, PRB3, DNTT, HNF4A, NTS, CASP3, CTNNBIP1, IFRD1, CDH18, ZHX2, CETN3, IL4, CLMN, HIP1, NAAA, VEGFA, LPO,
IGF1, RALGAPA1, AP1S1, INTS11, NOVA2, ENTPD3, DLL1, GAPDH, GJB6, PER3, PTGS1, CMA1, SLC67A1, PTAFR, MAN2A1, ADA, PTGER4, GPX5, CAMP, NOSIP, HNMT, SPEF2, BMP2, GPX4, ADGRL4,
SRPK2, NOS2, ARL6IP5, SLC36A3, ROCK2, LCN1, DNAH5, DMBT1, CD38, CCL20, EDN2, CNTN3, TP53, GPX1, EDNRB, CAV1, TLR5, ANO3, CXCL1, ITPKC, MYL12A, MX1, HAS1, FLT1, PLOD2,
MAPK8, CLCN3, HSPG2, TBX21, PAK1, NPAS1, RAC2, MID2, DHX15, NOG, GNA15, SOX9, CDV3, TRIM33, FICD, TNNI3, GNA11, RFXANK, SFTPA1, ANXA1, GSTA3, PGLS, GSTA4, GSTA2, ATP5MC1,
RPS24, HIF1A, GSTA1, C1D, DEFB106B, MUC19, PRG4, ANGPT1, HSPA4, ALOX15, KPNB1, ITGAM, LY96, MYO1G, ID2, BDKRB1, IPO13, CYSLTR1, PPIG, GNAQ, INPP1, CD59, BAZ2A, PLB1, TJP1,
PRKCA, ADGRV1, HDAC4, NAV2, ABO, PRTN3, TADA3, GUSB, FASLG, SMOX, CHRNA4, OSCP1, HCCS, KLK1, VANGL2, BBS2, MAPK14, PYGB, PYGL, SMAD3, ROCK1P1, PRNT, TAX1BP1, FTH1, DPEP1,
GABBR1, PDE5A, SPDEF, FCN2, PYGM, PDXK, PIK3C2A, ITPKA, CST5, DNASE1, FLNC, F11, TBC1D31, KPNA1, VCAM1, HSPD1, RNASE2, PDZD11, MS4A2, PAK4, HTRA3, RASSF1, ELAVL1, NRAS, TOB1,
L3MBTL1, KRAS, LEFTY1, BPIFB1, CDKN2A, HNRNPA2B1, KCNN4, TMPRSS11D, CALR, OR4F29, SEMA4B, TRAF6, CD248, SLC22A3, CCL11, CXCR2, ARHGEF1, PYM1, CCL18, OR10T2, FPR1, PKN1, IL31RA, HDAC9, TAFA4,
CD68, GSN, CPA4, TMSB15A, TNFRSF1B, PTBP2, ABCE1, CASP5, NALF2, S100A12, INVS, LARS1, PSORS1C1, CXXC5, MIR210, FLNA, CPA3, SPEN, EPB41L4B, IL16, HBA2, ENO2, TNS4, DAPK1, TNFSF15,
HYAL2, FHIT, MMP25, ATP2A2, ADAM33, BPIFA1, TARS1, IRAG1, TSLP, PTGER1, AREG, CXCR1, PTBP1, DHPS, RNF11, CCR3, AGER, NCAM1, SCGB3A2, ELF3, DNAH1, MBD1, IL17A, GNAI3, S100A8,
TPSD1, PITPNM1, PPCS, EMC3, NCR3, BIN3, MAGEA1, HMGB1, FBXW2, USH1G, CNGA1, CCL3, ERG, CETN1, ITPKB, CFP, GLYAT, DNMT3B, AGAP3, HNRNPDL, MMAA, EFHC1, DMBX1, LSM1, PRG3,
VDAC3, CCL17, ZNF148, CCL13, FTL, HNRNPC, VDAC1, TLE5, CCL5, OR5K1, NDUFS3, ATP5F1E, OCLN, PHACTR3, LOXL1, NFE2L2, NR3C1, DAND5, A1BG, GZMB, GLRA2, MLF1, S100A9, SRI, PPP1R15B,
PSMA2, GLRA1, SESN2, DNAI2, PTPRN2, RELA, VIM, SOX13, NME4, NME3, GC, PCDH20, ADO, PANX3, GGT5, CLC, STAB2, CTSB, SETD7, DAZAP2, CEACAM8, SP110, ARHGEF10, POLR3G, ATP2A1,
CD163, ANGPT2, PTGIR, ATP2B4, ITGAV, SULF2, ART5, ADAMTS15, CST4, USP33, HRC, REXO2, KLK11, CDIPT, ITK, LHX3, HOXB6, ST7, TBCC, TUBB1, GJA4, PIR, TNK2, OR10R2, CRK,
CD86, C1QB, COPB1, NDUFS4, PROS1, UBAP1, CXCL9, TRPM8, PPBP, PLEKHB1, CSNK2A1, ARMC10, PLD2, CLCN6, MAD2L2, HBE1, HLA-C, BPI, ITLN2, ALLC, ITGAL, RYR2, IL2RA, MRPL49, PLA2G10,
COX5A, VANGL1, CETN2, TNFRSF4, ACOT13, PARVA, RIN2, CISD1, RAD54L, ADAM8, TPPP, ATP5F1B, MIR145, ALDOC, IFNL1, NCF4, KRT10, GGT1, NUBPL, SCN3A, TCF21, ALDOB, CTRL, MSH2, ITGB4,
MMP14, TREM1, IFNA1, LTC4S, PADI3, SYNM, C5, AKR7A2, PACS2, PIGR, MAGEB2, TRIM45, CASQ1, F3, CTCFL, TPSAB1, KMT2A, CASQ2, LEF1, CLPX, CYGB, PIK3CD, LTB4R, SIN3A, GML,
MALL, NPSR1, IL32, NBPF1, MANF, ARG1, SERPINE1, B3GNT1, PON3, FKBP4, IL2, AKR1C4, ATP6AP1, ANG, PCDH15, LEP, CCDC85B, ADCYAP1, C1QC, SETD2, FBXO44, LPIN3, TRIM37, RARB, RPS6KB1,
MIR31, CXCL5, IFNG, PALS1, CD34, FOXP3, GATA5, IL1R2, PZP, ECE1, TRPV4, IRAK3, MIR21, UVRAG, PYCARD, VIT, NELFCD, ALDOA, RETNLB, MLH1, ILK, CD1C, TGM1, ALYREF, CCL22,
SELENOK, TTC34, FAM131C, IL18, RELB, SLC11A1, TRAF2, FSCN1, PRRC2A, CH25H, TNFRSF25, ODF2, REEP5, EPCAM, FCER1G, STAM, DERA, CSN1S1, NFIB, NFYA, MIF, ARSH, FCGBP, HP, CCL24,
SCN8A, NFIA, GNS, NR2C2, CYP1A1, ATP2A3, PCP4, HPR, SETD1A, SLC18A3, AOC3, CST2, PRG2, TBP, SP8, BBX, PPP1R12A, SYP, CDH23, SELPLG, PSME1, ITGA4, MRC1

Set: trachea
1: The cartilaginous and membranous tube descending from the larynx and branching into the right and left main bronchi. It is kept patent by a series of about twenty transverse horseshoe-shaped cartilages. Called also windpipe. 2: One of a system of minute tubes ramifying throughout the body of a terrestrial arthropod and delivering air to the tissues. Called also tracheal tubule. (BRENDA Tissue and Enzyme Source Ontology, BTO_0001388)
